MP_ABNORMAL_KNEE_JOINT_MORPHOLOGY
Mus musculus, MSigDB 2026.2.Mm, Mammalian Phenotype Ontology

any structural anomaly of the synovial hinge joint formed between the femur, tibia, and patella; it involves two articulations: the tibiofemoral joint, connecting the proximal tibia to the distal femur, and the patellofemoral joint, connecting the patella to the femur; the knee joint allows flexion and extension of the leg, as well as slight medial rotation in end extension, and lateral rotation when unlocking the knee

Exact source: MP:0030837

Members (9):
- Asah1 (N-acylsphingosine amidohydrolase 1)
- Bmal1 (basic helix-loop-helix ARNT like 1)
- Bpnt2 (3'(2'), 5'-bisphosphate nucleotidase 2)
- Col11a1 (collagen, type XI, alpha 1)
- Col1a2 (collagen, type I, alpha 2)
- Col9a1 (collagen, type IX, alpha 1)
- Enpp1 (ectonucleotide pyrophosphatase/phosphodiesterase 1)
- Fgf9 (fibroblast growth factor 9)
- Pbx4 (pre B cell leukemia homeobox 4)
